Organism: Mus musculus
Source: Gene Ontology annotations
Aspect: biological process
Further genes annotated only to more specific terms: 631
Evidence codes: IBA biological aspect of ancestor; IDA direct assay; IEA electronic annotation; IMP mutant phenotype; ISO sequence orthology; ISS sequence or structural similarity; TAS traceable author statement

Genes annotated directly (19):
- Akt2 (Akt serine/threonine kinase 2): involved in, IEA; ISO
- Bcl6 (B cell leukemia/lymphoma 6): acts upstream of or within, IMP (positively regulates cell motility) PMID:15860730
- Cavin1 (caveolae associated 1): involved in, IMP PMID:25514038
- Ccdc25 (coiled-coil domain containing 25): involved in, ISS; IEA; ISO
- Ccl19 (C-C motif chemokine ligand 19): involved in, ISS; ISO
- Ccl21a (C-C motif chemokine ligand 21 (serine)): involved in, ISS; ISO
- Ccr7 (C-C motif chemokine receptor 7): involved in, TAS PMID:16621978
- Cfap20 (cilia and flagella associated protein 20): involved in, ISS; IEA; ISO
- Cfl1 (cofilin 1, non-muscle): involved in, ISO; IEA
- Csf1r (colony stimulating factor 1 receptor): involved in, IEA; ISO
- Duox1 (dual oxidase 1): involved in, IEA; ISO
- Duoxa2 (dual oxidase maturation factor 2): involved in, ISS; IEA; ISO
- Map2k2 (mitogen-activated protein kinase kinase 2): involved in, IDA PMID:20179103
- Ntn1 (netrin 1): involved in, ISS; ISO
- Pdpn (podoplanin): acts upstream of or within, IMP (occurs in lung) PMID:16869965
- Phpt1 (phosphohistidine phosphatase 1): involved in, IMP PMID:19344975; IBA; ISO
- Slc26a5 (solute carrier family 26, member 5): involved in, ISO; IEA
- Trim32 (tripartite motif-containing 32): involved in, IDA PMID:18632609; IEA
- Twist1 (twist basic helix-loop-helix transcription factor 1): involved in, IMP PMID:17332324

Genes annotated directly: involved in, ISO (4):
- Cldn7 (claudin 7)
- Ccl21b (C-C motif chemokine ligand 21B (leucine))
- Duox2 (dual oxidase 2)
- Epcam (epithelial cell adhesion molecule)

GO term: positive regulation of cell motility
Any process that activates or increases the frequency, rate or extent of cell motility.
Identifier: GO:2000147
Synonyms: positive regulation of cell locomotion; positive regulation of movement of a cell
Parent terms: is a positive regulation of locomotion; is a positive regulation of cellular process; is a regulation of cell motility
Regulates: positively regulates cell motility
Child terms with annotated genes: positive regulation of cell migration (626); positive regulation of cilium-dependent cell motility (17)
